Organism: Mus musculus
Source: MSigDB 2026.2.Mm, BioCarta pathways

Members (13):
F9, F11, Col4a2, Col4a1, F2, Col4a6, Serpine1, Plat, Col4a3, Col4a5, Plg, Plau, Col4a4

Gene set: BIOCARTA_PLATELETAPP_PATHWAY
Platelet Amyloid Precursor Protein Pathway. The amyloid -beta peptide (Ab), a proteolytic fragment of amyloid precursor protein (APP), is the major componenet of senile plaques, the hallmark of alzhemiers disease. Platelets contain both APP and Ab and probably contribute greater than 90% of circulating APP. The soluble APP is the major inhibitor of coagulation factors IXa and XIa, and platelet aggregation. Agonists such as ADP, thrombin, epinephrine and collagen activate the release of APP and plasminogen activator inhibitor I (an important regulator of coagulation) from platelet storage granules. These important molecules released from platelets are key regulators of hemostasis, the physiologic arrest of hemorrhage at site of vascular leakage.
